Organism: Candida tropicalis MYA-3404
Source: Gene Ontology annotations
Aspect: biological process
Evidence codes: IEA electronic annotation

Genes annotated directly (1):
- CTRG_05299 (uncharacterized protein): acts upstream of or within, IEA

GO term: positive regulation of mating-type specific transcription, DNA-templated
Any mating-type specific process that activates or increases the rate of cellular DNA-templated transcription.
Identifier: GO:0045895
Synonyms: positive regulation of mating-type specific transcription, DNA-dependent; up regulation of transcription, mating-type specific; up-regulation of transcription, mating-type specific; upregulation of transcription, mating-type specific
Parent terms: is a regulation of mating-type specific transcription, DNA-templated; is a positive regulation of DNA-templated transcription
